NONHSAG051406
Homo sapiens, miEAA, NPInter mature

microRNAs (34):
hsa-miR-106a-3p, hsa-miR-106b-3p, hsa-miR-130a-3p, hsa-miR-130b-3p, hsa-miR-135b-5p, hsa-miR-142-3p, hsa-miR-151a-3p, hsa-miR-182-3p, hsa-miR-20b-3p, hsa-miR-301a-3p, hsa-miR-301b-3p, hsa-miR-302a-3p, hsa-miR-302b-3p, hsa-miR-302d-3p, hsa-miR-302e, hsa-miR-340-5p, hsa-miR-3666, hsa-miR-372-3p, hsa-miR-373-3p, hsa-miR-410-3p, hsa-miR-4295, hsa-miR-454-3p, hsa-miR-519d-3p, hsa-miR-520a-5p, hsa-miR-520b-3p,
hsa-miR-520c-3p, hsa-miR-520d-5p, hsa-miR-520e-3p, hsa-miR-526b-3p, hsa-miR-5590-3p, hsa-miR-590-3p, hsa-miR-6835-3p, hsa-miR-7-2-3p, hsa-miR-93-3p
